Organism: Homo sapiens
Source: Enrichr library Rummagene signatures
Set type: gene sets mined from supplementary tables of open-access papers
Resource: https://rummagene.com/

Labelled down (116):
A1BG, ACADSB, ACSM3, ADAMTSL3, ADGRA3, ADRA1A, AIG1, AKR1D1, ALAS1, ALDH1L1, ALDH2, ALDH4A1, ALDH6A1, ALDH7A1, AMDHD1, APOF, AQP9, ASGR1, AZGP1, BCO2, C1RL, C2, C6, C8B, CDHR5,
CDO1, CFHR3, CFHR4, CHI3L1, CLDN12, COBLL1, CPEB3, CPN1, CTH, CYP1A2, CYP2A13, CYP2A6, CYP2A7, CYP2B6, CYP3A5, CYP4F3, DHCR24, DHODH, DMGDH, ECHDC2, ELFN1, F12, FTCD, FXYD1, GADD45G,
GCKR, GHR, GLT1D1, GNE, GNMT, GPHN, GPR146, HAAO, HAO2, HGFAC, HMGCL, HPX, IGF1, IGFBP1, IGFBP2, KAT2B, KHK, LARP1B, LPIN2, MASP2, MLXIPL, MMAB, MSMO1, MST1, MST1L,
NR5A2, ORMDL3, PAIP2B, PC, PCYOX1, PEMT, PFKFB1, PGLYRP2, PHYH, PLA1A, PNPLA3, PPP1R1A, PROC, PTPN3, PXDC1, PXMP2, QDPR, RDH16, RND1, SC5D, SCP2, SERPINA5, SERPING1, SLC13A5, SLC17A2,
SLC19A3, SLC1A1, SLC22A1, SLC22A3, SLC27A5, SLC6A1, SLC6A12, SLC7A2, SLC9B2, SNTB1, TENM1, TFR2, THRSP, TMEM220, TTC36, XDH

Set: PMC9554357-Table2.xlsx-Sheet1-co-down-regulated DEGs
Study: PMC9554357
